Phenotype: abnormal determination of left/right symmetry in lateral plate mesoderm
Species: Xenopus laevis
Database: Xenbase phenotype annotations
Description: An abnormality of the determination of left/right symmetry in lateral plate mesoderm.
Identifier: XPO:0133394

Genes whose perturbation gives this phenotype (7):
- bicc1.L (BicC family RNA binding protein 1 L homeolog): morpholino injection PMID:34531379
- bicc1.S (BicC family RNA binding protein 1 S homeolog): morpholino injection PMID:34531379
- dand5.L (DAN domain family member 5, BMP antagonist L homeolog): morpholino injection PMID:34531379
- dand5.S (DAN domain family member 5, BMP antagonist S homeolog): morpholino injection PMID:34531379
- dicer1.L (dicer 1, ribonuclease III L homeolog): morpholino injection PMID:34531379
- dicer1.S (dicer 1, ribonuclease III S homeolog): morpholino injection PMID:34531379
- gdf3.S (growth differentiation factor 3 S homeolog): morpholino injection PMID:34531379
